Organism: Homo sapiens
Source: Harmonizome dataset Rummagene Transcription Factor Associations 2026
Set type: transcription factor
Association: gene-transcription factor associations from automated text-mining of biomedical literature
Measurement: association by text-mining

Genes (85):
- ABCB6 (ATP binding cassette subfamily B member 6 (LAN blood group))
- ABCC1 (ATP binding cassette subfamily C member 1 (ABCC1 blood group))
- ABCG2 (ATP binding cassette subfamily G member 2 (JR blood group))
- ACACA (acetyl-CoA carboxylase alpha)
- ACSL4 (acyl-CoA synthetase long chain family member 4)
- ACTB (actin beta)
- AKR1C1 (aldo-keto reductase family 1 member C1)
- AKR1C3 (aldo-keto reductase family 1 member C3)
- ALOX12 (arachidonate 12-lipoxygenase, 12S type)
- ALOX15 (arachidonate 15-lipoxygenase)
- ALOX5 (arachidonate 5-lipoxygenase)
- ATF4 (activating transcription factor 4)
- ATG5 (autophagy related 5)
- ATM (ATM serine/threonine kinase)
- ATP6V1A (ATPase H+ transporting V1 subunit A)
- BAX (BCL2 associated X, apoptosis regulator)
- BECN1 (beclin 1)
- CBS (cystathionine beta-synthase)
- CCL5 (C-C motif chemokine ligand 5)
- CD44 (CD44 molecule (IN blood group))
- CISD1 (CDGSH iron sulfur domain 1)
- CRYAB (crystallin alpha B)
- DECR1 (2,4-dienoyl-CoA reductase 1)
- DPP4 (dipeptidyl peptidase 4)
- EGLN1 (egl-9 family hypoxia inducible factor 1)
- EIF4A1 (eukaryotic translation initiation factor 4A1)
- ELAVL1 (ELAV like RNA binding protein 1)
- EPAS1 (endothelial PAS domain protein 1)
- FADS2 (fatty acid desaturase 2)
- FBXL5 (F-box and leucine rich repeat protein 5)
- FDFT1 (farnesyl-diphosphate farnesyltransferase 1)
- FOXM1 (forkhead box M1)
- G6PD (glucose-6-phosphate dehydrogenase)
- GLS2 (glutaminase 2)
- HAMP (hepcidin antimicrobial peptide)
- HFE (homeostatic iron regulator)
- HIC1 (HIC ZBTB transcriptional repressor 1)
- HIF1A (hypoxia inducible factor 1 subunit alpha)
- HMGCR (3-hydroxy-3-methylglutaryl-CoA reductase)
- HMOX1 (heme oxygenase 1)
- HSF1 (heat shock transcription factor 1)
- HSP90B1 (heat shock protein 90 beta family member 1)
- HSPB1 (heat shock protein family B (small) member 1)
- IDH2 (isocitrate dehydrogenase (NADP(+)) 2)
- IFNG (interferon gamma)
- IL6 (interleukin 6)
- JAK2 (Janus kinase 2)
- JUN (Jun proto-oncogene, AP-1 transcription factor subunit)
- KEAP1 (kelch like ECH associated protein 1)
- LCN2 (lipocalin 2)
- MAP1LC3B (microtubule associated protein 1 light chain 3 beta)
- MTR (5-methyltetrahydrofolate-homocysteine methyltransferase)
- MYC (MYC proto-oncogene, bHLH transcription factor)
- NCOA3 (nuclear receptor coactivator 3)
- NFE2L2 (NFE2 like bZIP transcription factor 2)
- NOX1 (NADPH oxidase 1)
- NOX4 (NADPH oxidase 4)
- NQO1 (NAD(P)H quinone dehydrogenase 1)
- NR5A2 (nuclear receptor subfamily 5 group A member 2)
- PCBP1 (poly(rC) binding protein 1)
- PEBP1 (phosphatidylethanolamine binding protein 1)
- PGD (phosphogluconate dehydrogenase)
- PHKG2 (phosphorylase kinase catalytic subunit gamma 2)
- PRNP (prion protein (Kanno blood group))
- PTGS2 (prostaglandin-endoperoxide synthase 2)
- SAT1 (spermidine/spermine N1-acetyltransferase 1)
- SLC11A1 (solute carrier family 11 member 1)
- SLC1A5 (solute carrier family 1 member 5)
- SLC38A1 (solute carrier family 38 member 1)
- SLC3A2 (solute carrier family 3 member 2)
- SMAD4 (SMAD family member 4)
- SOD1 (superoxide dismutase 1)
- SP1 (Sp1 transcription factor)
- SQSTM1 (sequestosome 1)
- SRI (sorcin)
- STAT3 (signal transducer and activator of transcription 3)
- TFAP2A (transcription factor AP-2 alpha)
- TFAP2C (transcription factor AP-2 gamma)
- TFRC (transferrin receptor)
- TGFB1 (transforming growth factor beta 1)
- UBA52 (ubiquitin A-52 residue ribosomal protein fusion product 1)
- UBB (ubiquitin B)
- YAP1 (Yes1 associated transcriptional regulator)
- ZEB1 (zinc finger E-box binding homeobox 1)
- ZFP36 (ZFP36 zinc finger CCCH-type)

Gene list: PMC8883049-Table_4.xlsx-Sheet1-TP53_TP53
Study: PMC8883049
